Afatinib
Homo sapiens, KEA3, KinomeScan library

Content: kinases bound by a drug in KINOMEscan assays

Kinases bound (3):
EGFR, ERBB2, ERBB4
